Organism: Homo sapiens
Source: Harmonizome dataset TISSUES Text-mining Tissue Protein Expression Evidence Scores
Set type: tissue
Association: protein-tissue associations from automated text-mining of biomedical literature
Measurement: association by text-mining

Genes (252):
NTF3, BDNF, GJB2, TMPRSS3, GDNF, ATOH1, CLRN1, TBC1D24, ATP2B2, NOX3, TMPRSS4, ARTN, PJVK, LOXHD1, SOX10, CASP3, DONSON, EPHB3, DNTT, SLC25A14, NGF, POU4F1, GRIA4, KCNQ4, CALB1,
CALB2, NEUROG1, EPHA4, SYP, P2RX2, NGFR, SLC17A8, TMPRSS5, PVALB, KCNJ10, NRTN, GRXCR1, MYO7A, CTBP2, SHC2, PHEX, CDH23, TIMM8B, BSN, GJB6, S100A1, NOB1, SKA1, NEFL, JUN,
MPZ, SLITRK6, NTF4, NEUROD1, TMIE, ATP8A2, KCNA2, CAMK2B, SLC17A7, MSRB3, SYNJ2, GRIA1, PSPN, CNTF, DNAH8, PCDH15, SIK3, TFB1M, HSPA4L, EFNB2, HSPA4, NGEF, GATA3, ESPN, CAPN1,
POU4F3, NTS, CARD10, TRPV1, ADGRV1, NR3C1, LMO4, HCN4, GJB4, EFS, PSMC3IP, AQP2, TIMM8A, FKBP8, S100A6, METRN, HCN1, EPHB2, TRPM4, S100A5, TUB, FGF2, ENTPD5, TMC1, EDNRB,
PTGFR, POU4F2, SLC1A3, DNER, KCNN2, ISL1, MARCHF7, GTF2IRD1, FBXO2, P2RX3, KCNB1, CNGA4, MAPK8, SOD2, KIFBP, HPN, ARSA, FGF1, UBE2K, KCNA1, WHRN, NTN1, ST3GAL5, SORT1, OPRK1,
SOX2, GJC3, AQP3, GLB1, NEDD4L, POLG, CIDEB, PDLIM1, TRPC3, NEDD4, CREB1, ENO2, FLT1, NOS1, SLC26A5, DDOST, SCNN1A, PAX2, PNPT1, PANX3, XPC, EFNB1, GNB5, SLC25A27, MRAP,
TAC1, GFAP, NPR3, PKD2L1, HCN3, CPLX1, NES, TSPAN1, P2RX4, RIPK3, BAX, ADAM23, GJC2, PANX2, UBE2S, PRPS1, CAMK2G, AIFM1, XPA, MBP, TBCE, FOS, SSTR1, SDF4, RAB3B,
PDCD5, EFNA3, RBX1, FASLG, KCNC2, FZD9, NOXO1, PRKAR1A, DSTN, SLC26A4, RND1, COQ9, ASIC3, NEFM, KCNE3, GRIK1, BTD, P2RX1, CAPN2, OTOF, DFFB, CNGB1, TRPM1, KCNAB1, GRIA2,
ADAM22, CHAT, CLCNKB, USH1C, EFNB3, DES, TRPV4, RET, THRB, CHRNA4, S1PR5, ERBB3, PYCARD, SIX6, GTF2I, NDP, PROX1, LHX4, NEFH, COCH, GJB3, POU3F4, BLOC1S6, EPHA1, ADCY2,
CALM3, CALM2, CALM1, INPP5A, ADAM28, CHD7, PLCB1, IL1R2, SNCB, SGK1, KCNA6, PDZK1IP1, NID1, ASIC2, SCN8A, SHH, KCNQ3, CASP7, MEF2D, ESR2, USH2A, CYP26B1, ACHE, SIRT4, MEOX2,
FGF10, NOS3

Set: modiolus
The central pillar or columella of the cochlea. (BRENDA Tissue and Enzyme Source Ontology, BTO_0001693)
